clathrin adaptor complex
Drosophila melanogaster, Gene Ontology annotations

A membrane coat adaptor complex that links clathrin to a membrane.

Identifier: GO:0030131
Parent terms: is a AP-type membrane coat adaptor complex; part of clathrin coat
Child terms with annotated genes: AP-1 adaptor complex (9); AP-2 adaptor complex (6)
Aspect: cellular component
Evidence codes: IEA electronic annotation

Genes annotated directly: part of, IEA (8):
AP-1-2beta, AP-1mu, AP-2alpha, AP-2mu, CG8176, cm, deltaCOP, stnB

Further genes annotated to more specific terms (5):
AP-1gamma, VAChT, AP-1sigma, AP-2sigma, Afti
